Drug targets in DrugBank (Homo sapiens), drug, status and target genes

Azvudine (status not stated): ABCG2, ABCC2, ABCB1
1-[4-(PYRIDIN-4-YLOXY)PHENYL]-3-[3-(TRIFLUOROMETHYL)PHENYL]UREA (experimental): ABL1
2-amino-5-[3-(1-ethyl-1H-pyrazol-5-yl)-1H-pyrrolo[2,3-b]pyridin-5-yl]-N,N-dimethylbenzamide (experimental): ABL1
2-{[(6-OXO-1,6-DIHYDROPYRIDIN-3-YL)METHYL]AMINO}-N-[4-PROPYL-3-(TRIFLUOROMETHYL)PHENYL]BENZAMIDE (experimental): ABL1
5-[3-(2-METHOXYPHENYL)-1H-PYRROLO[2,3-B]PYRIDIN-5-YL]-N,N-DIMETHYLPYRIDINE-3-CARBOXAMIDE (experimental): ABL1
Asciminib (approved): ABL1
Flumatinib (status not stated): ABL1
N-[4-Methyl-3-[[4-(3-Pyridinyl)-2-Pyrimidinyl]Amino]Phenyl]-3-Pyridinecarboxamide (experimental): ABL1
Radotinib (status not stated): ABL1
2-Hexyloxy-6-Hydroxymethyl-Tetrahydro-Pyran-3,5-Diol (experimental): ABO
4-AMINO-2-HEXYLOXY-6-HYDROXYMETHYL-TETRAHYDRO-PYRAN-3,5-DIOL (experimental): ABO
4-AMINO-2-OCTYLOXY-6-HYDROXYMETHYL-TETRAHYDRO-PYRAN-3,5-DIOL (experimental): ABO
BETA-METHYLLACTOSIDE (experimental): ABO
GALACTOSE GREASE (experimental): ABO
H TYPE II TRISACCHARIDE (experimental): ABO
Human blood group H type 1 trisaccharide (experimental): ABO
Uridine-Diphosphate-N-Acetylgalactosamine (experimental): ABO, EXTL2, GALE, UAP1
octyl 3-amino-3-deoxy-2-O-(2,6-dideoxy-alpha-L-lyxo-hexopyranosyl)-beta-D-galactopyranoside (experimental): ABO
octyl 3-deoxy-2-O-(6-deoxy-alpha-L-galactopyranosyl)-beta-D-xylo-hexopyranoside (experimental): ABO
Trimetazidine (approved): ACAA2
2-[4-(2,4-Dichlorophenoxy)Phenoxy]Propanoic Acid (experimental): ACACB
Haloxyfop-P (experimental): ACACB
PF-05175157 (status not stated): ACACB
Soraphen A (experimental): ACACB
Methacrylyl-Coenzyme A (experimental): ACAD8
3-thiaoctanoyl-CoA (experimental): ACADM
Acetoacetyl-CoA (experimental): ACADS, HADH, ECHS1
Benoxaprofen (approved, withdrawn): ACAT1
Benazepril (approved): ACE
Candoxatril (experimental): ACE, MME
Captopril (approved): ACE, MMP2, MMP9, BDKRB1, LTA4H
Cilazapril (approved): ACE
Cilazaprilat (experimental): ACE
Delapril (status not stated): ACE
Deserpidine (approved): ACE, SLC18A2
Enalapril (approved): ACE
Enalaprilat (approved): ACE, BDKRB1
Epicaptopril (experimental): ACE
Fosinopril (approved): ACE
Hydrochlorothiazide (approved): ACE, KCNMA1, SLC12A3
